# Plexiform Neurofibroma

Organism: Homo sapiens
Source: Enrichr library DisGeNET
Set type: genes associated with a disease
Resource: https://www.disgenet.org

Genes (35):
- S100A1 (S100 calcium binding protein A1)
- CDKN2B-AS1 (CDKN2B and CDKN2A antisense cis and trans regulatory RNA 1)
- MIR486-1 (microRNA 486-1)
- SPRED1 (sprouty related EVH1 domain containing 1)
- BCL2L1 (BCL2 like 1)
- CCN4 (cellular communication network factor 4)
- BUB1B (BUB1 mitotic checkpoint serine/threonine kinase B)
- ADM (adrenomedullin)
- FN1 (fibronectin 1)
- CCNA2 (cyclin A2)
- OMG (oligodendrocyte myelin glycoprotein)
- ERBB3 (erb-b2 receptor tyrosine kinase 3)
- CD36 (CD36 molecule (CD36 blood group))
- TNXB (tenascin XB)
- TNC (tenascin C)
- PTEN (phosphatase and tensin homolog)
- ATAD5 (ATPase family AAA domain containing 5)
- CMA1 (chymase 1)
- GLI1 (GLI family zinc finger 1)
- CCN1 (cellular communication network factor 1)
- KIT (KIT proto-oncogene, receptor tyrosine kinase)
- SMARCB1 (SWI/SNF related BAF chromatin remodeling complex subunit B1)
- S100A9 (S100 calcium binding protein A9)
- AXL (AXL receptor tyrosine kinase)
- SPP1 (secreted phosphoprotein 1)
- NF1 (neurofibromin 1)
- PPP3CA (protein phosphatase 3 catalytic subunit alpha)
- SUZ12 (SUZ12 polycomb repressive complex 2 subunit)
- SOX9 (SRY-box transcription factor 9)
- UHMK1 (U2AF homology motif kinase 1)
- RUNX1 (RUNX family transcription factor 1)
- TP53 (tumor protein p53)
- CCN5 (cellular communication network factor 5)
- PDGFRA (platelet derived growth factor receptor alpha)
- S100B (S100 calcium binding protein B)
